cell-cell adhesion involved in synapse maturation (GO:0090125)
Homo sapiens, miEAA, GO Annotations indirect mature

microRNAs (8):
hsa-miR-1238-3p hsa-miR-1251-3p hsa-miR-31-3p hsa-miR-3158-3p hsa-miR-4446-3p hsa-miR-4705 hsa-miR-5088-5p hsa-miR-670-3p
